Organism: Homo sapiens
Source: Harmonizome dataset GeneSigDB Published Gene Signatures
Set type: PubMedID
Association: gene-PubMedID associations by PubMedID of publication reporting gene signature
Measurement: association by data aggregation

Genes (21):
TNFRSF6B, FGFBP1, FOXM1, EPHA2, ACTB, ODC1, ASPM, CEP55, EIF4A1, RRM2, ZWILCH, DUSP4, SERPINE2, NCAPG, AURKA, TRIP13, CDKN3, ACTN1, TUBG1, CKS2, VRK1

Gene list: 18714348-Table2
Study: PMID:18714348
Link: http://genesigdb.org/genesigdb/signaturedetail.jsp?signatureId=18714348-Table2
